Organism: Homo sapiens
Source: Harmonizome dataset Roadmap Epigenomics Histone Modification Site Profiles
Set type: histone modification site profile
Association: gene-histone modification site profile associations by modification of histone near gene in cell or tissue
Measurement: histone DNA-binding by ChIP-seq

Genes (2473):
SEC23B, CCDC124, EPS15L1, SP2, LIN52, VGLL3, PDYN, SPTBN2, GDF5, PGAP1, CDC40, PDCL3, GTF2B, TET3, SEPTIN11, ZNF829, HELT, SET, ZNF473, DNAI2, ANXA5, LHX5, PRP4K, EEA1, ATP2A2,
PPP4R3A, PM20D2, CPNE1, CDIP1, PHLPP1, UQCC6, MIF, TRIM45, MICU2, ABCA1, UNK, ZNF613, RDH10, DRG2, P2RX6, AP1G1, SHISAL2B, PRKCSH, C8orf82, SNORA49, SPINT1, RAB11FIP1, GOSR2, RMI1, ZNF589,
GPR148, ICAM3, H2BC11, MIR3922, VPS33A, B4GALT2, AHSA2P, NRDC, GPHA2, LRRC8C, RAPH1, ACTC1, KHDC4, PSPN, USPL1, KMT2A, RPRD2, C3orf52, PCF11, LHFPL2, UBQLN1, TMEM259, NAT10, RPF2, TIMM44,
ESD, STRIP2, ANKRD17, NDUFA8, SEPTIN2, EZH1, DBNDD1, PRDX6, IST1, ACYP2, OGG1, LSM14A, TRMT61A, PCDH7, NUP160, LOC645434, TBL1X, BRI3, MIS18BP1, FNBP1L, MACF1, DPH3, LOC344967, PP14571, MBNL1,
ECHDC2, KIF12, SDHD, POGZ, LRWD1, GLMN, CCP110, PRTFDC1, CCKBR, CATSPERG, BCL7B, WDR83, NAPEPLD, TMEM234, LTB4R, CELA1, DCP1A, DUSP2, XKR8, AZI2, LPP-AS2, MGST1, MIR3917, RPL7L1, TGOLN2,
PSME3IP1, NUMBL, LINC00324, SETD9, ZNF786, RRM2, TP53, CAMKK2, MLNR, MICU1, GABARAPL3, HENMT1, GIPC1, HSPA9, KLF4, ASRGL1, MSH6, SMG7, KLHL22, DAPK1, PSMB5, AADACL3, FBXO8, KCTD20, COA7,
SRRD, PLEKHA8P1, NHLRC3, MYL12B, CDK2, SPTLC3, FKBP11, CBR4, TRIP13, LANCL2, MSL2, SERBP1, YWHAZ, TBC1D23, MORF4L1, CISD3, MIR623, CDC73, PABPN1, AP2A1, PAAF1, CA6, SLC41A3, POLA2, ABCE1,
PANK2, MCM2, CENATAC, SLC5A3, CDKN1B, EXOC7, OPA1, ASAP1, GPC4, ZBTB42, ATP5MF-PTCD1, CLPTM1, SELENOW, JCAD, MIR424, POLD1, RBSN, ODC1, RCBTB2, MCCC1, MRPS14, RPL13AP20, GDNF, SRPRA, RASSF7,
AARSD1, CEP41, CNMD, SMARCA5, COLGALT2, GTF2H1, EMC10, GBX2, GTF2A1, PTAFR, HCST, EML4, H2BC26, ZFP36, PTPN2, DHTKD1, MIR200B, MIR4784, CABLES1, DLEC1, ACO2, SLC25A36, STRN4, SNTA1, ENPEP,
COMMD7, RPL27, MUC5B, BRD9, KIAA1549L, COX20, NUDCD2, DIPK2A, MIR632, NDUFS5, NDUFAF7, ACSF2, YWHAQ, PYCARD, CPT1C, WFDC2, MRPS9, TRIM33, NOLC1, UBXN4, HNRNPA1P10, PLEKHA5, FBXW2, MBD5, SERP1,
LCMT2, ADCK2, ERP29, NRSN2, EFR3B, LOC554223, TSEN15, EIF4A1, B9D2, BRCA1, PFKM, GDI2, NPM1, TJP1, REV3L, UFC1, NRIP1, HOXD9, LOC100289511, CHD7, CS, TP53INP2, PSMC4, SS18L2, SNRNP40,
ATXN2, NMRK2, EIF3M, ARL6IP1, RBPJ, TTC19, MIR1229, ZNF426, STARD3, SYF2, PBX3, ELP5, MRGPRX1, LOC256880, CEP44, OSBPL3, CHMP5, POU2AF3, TEX30, CHD1L, SMPDL3A, IGFLR1, SF3A1, HPCAL1, GNA13,
LIN9, NOL4, FAM76A, PCCA, NDFIP1, SFXN1, SNX24, PSEN1, MBLAC2, PATL1, DCAF6, PPM1K, ZBED5, EIF4ENIF1, IGHMBP2, TAF11, FANCM, CHRAC1, KLHL21, PPCS, AGL, GIPC2, VPS4B, EPDR1, NDUFA9,
PTCHD1, NUDCD3, WBP2, FPGS, MIR3663, ABI2, TCF12, CCDC122, AP1S2, HIF1A, VAMP2, PLA2R1, COXFA4, HIPK2, MAN2A1, PRRT2, CFAP126, OLFM1, CDC37L1, TRIM25, DGCR5, QSER1, UBE2B, TLE1, MIR4761,
MAFF, STK10, ZNF438, FCHSD2, CHST3, NCDN, KLF1, LDLRAD3, GALNT17, RCOR3, FHL3, HSD17B4, LIN28B, RPAP2, SLC44A1, TALDO1, PSTK, TMEM116, CCDC80, ZNF252P, MBNL3, YARS2, THAP9, TOR1B, TOMM20,
SASH1, HNRNPU, PMEL, PPP2R3C, ZNF226, STX6, RPL22L1, CYP1A2, SLC27A4, UQCRC1, ARMC8, CHRM1, MIR3652, ARID4B, ZNF621, PNN, CCDC71L, LIMD2, RHBDD2, MIR181A2HG, TBC1D15, LOC100130331, CCDC28A, ETS2, SMCO4,
HNRNPD, TMEM183BP, STX17, ACP7, GANAB, TAOK1, NEK9, NCBP1, VEZT, PEBP1, NAA16, SRP14, BACC1, CDK5R2, CST11, CRIP3, E2F5, BRWD1, SMARCAD1, ZBP1, AURKAIP1, METTL26, PLCG1, TMEM258, DIAPH2,
CDK2AP2, PROSER1, SOD2, ST20, METTL9, TFDP2, TEX22, ACAD11, MIR4738, CST13P, PKM, NOL3, TMEM256-PLSCR3, ABTB2, PDE3B, CCDC172, TXNL4A, FANCD2, SNORD25, MDFIC, SLFN13, PEX1, EPC1, DHX29, LRBA,
TBCK, TFAP2A, ZNF143, RNFT2, MOV10, LYSMD4, HEXIM1, ACTN2, RUSC2, RND1, ZRANB3, NUP153, CHRNB2, PPP2CA, MIR4486, HIPK3, STIM1, CASP9, MRPL44, ZNF749, RPL17, SORD, C11orf16, GPBP1, AP5M1,
LENG9, TRPC4, CSF3, UBE2L6, CCSER1, VPS35, CSDE1, TMEM200B, TSNAX, DRAM1, ABHD17A, BAP1, PF4, ATP1B3, SNX5, ATP2B2, STAG1, NKX2-6, MIR153-1, ZMYM2, CAMKV, SMNDC1, CALML4, CHCT1, CATSPER4,
EFHD2, RNF34, SFPQ, RPP14, SKIC8, C5orf22, PSD3, CAMLG, ADORA2B, GNRHR2, EPM2AIP1, DDX42, ZNF10, GNG3, CALML5, ZNF93, GPR37, PDF, CSDC2, MYNN, ACER3, NYX, HPS5, RFC4, SPTBN4,
SLC33A1, IFT22, RPL5, PTGES3, FCHO2, MDM2, ID2, PANX1, SHBG, ZNF101, CELF1, PPM1L, AKIRIN2, RNF138P1, RAB23, NAA38, PRDM11, ATP2B4, ZNF75A, EP300, SPEN-AS1, LSM5, TDP2, NRAS, VTN,
FLACC1, REXO2, ACTL9, SNORA67, PLA2G3, MTMR14, TOP2B, C16orf46, DENND10P1, BAZ1B, DEF6, SRSF2, CNDP2, ANXA4, CNTLN, RAD54L, SCN5A, DYNLT4, TCP11L1, MIR4721, ZDHHC3, ZNF805, JMY, RSPRY1, CCDC163,
FAM219A, SLC6A9, H2AC25, IGSF11, LRRC8C-DT, SH3TC2, AMPD2, SPATA6L, FHIP1A, CIDEB, POGLUT3, P4HA1, FDXACB1, MAP6D1, RPL36AL, CD55, C11orf24, RBL1, ALKBH4, PRCD, HYI, PLK5, ETNK2, SHANK3, SSBP1,
METTL25, ATG16L2, SPINDOC, TTC17, EIF4E2, TNKS2, TAMM41, RAB5IF, MIR4727, EED, BROX, CDH5, SUSD3, ZNF140, ZFYVE27, SPRYD4, MYO3A, RSBN1, FBXO33, ZNF576, FOXD3, CCNI, RGS5, PPP6R3, TRPM7,
DCAF12, PBXIP1, CCDC90B, PAH, PYGM, CDH22, DCTPP1, ASPDH, MIR4522, RBMS3, PRKCQ, ACTR5, LAMP1, KBTBD3, ZFP69B, MIR4758, MUCL3, TRA2A, IL6R, GLUL, NDUFB2, MIR193A, CRISPLD1, TAS1R3, RHOV,
FLJ30679, GPRC5C, MRPL13, ZNF568, MRPS18C, MRM3, RGS6, AHSG, LARGE2, CCDC134, BEST1, LOC100130691, TMEM68, IFT81, WDR81, ANKRD13A, GP1BB, UTP18, ZNF544, H4C2, RPL26, PITPNB, PHF20, DPP4, TBC1D22A,
CDIN1, PMM2, NDUFAF3, NCOR1, SWI5, WDR74, ADGRD1, HNRNPR, HAPLN3, CTNNA1, CDA, DYRK2, SELENOF, DNM2, BARX1, POLI, COG8, CILP2, MIR520A, ZCCHC7, SLC9A8, H1-2, MBOAT2, FRMD4A, PPIL3,
KNCN, NUP98, CFAP298, CCDC6, FLCN, TBC1D22B, UBE4B, RHOQ, GNA14, GARS1, PPIE, SMC1B, GRWD1, MRPS7, ALDH1A3, DDX6, C15orf40, MRPS16, NPHS1, ILRUN, ARID1B, COL4A6, GOLPH3, USP53, TRIM44,
SNHG5, PDPN, CASC3, METTL3, SMIM29, GOT1, TMSB10, SUPT7L, MTARC1, AP4E1, TSSK6, SLC4A1AP, LGALS3, SNORD36A, NUP88, TIGD1, PHACTR4, SSC5D, ORC6, SAMD4A, USE1, STON1-GTF2A1L, UQCC4, GEMIN5, ZSWIM4,
TSSC4, ANXA7, RBM43, HCRTR1, MTHFR, RHBDD3, FGF8, ZNF282, RHOB, TGS1, DESI1, CBX5, BIRC6, NOTCH3, ASPRV1, CRADD, GPD2, GALNT8, ORMDL1, PALM2AKAP2, CASD1, DERL2, LRFN5, CFAP100, C10orf105,
MIR4453HG, ZFP64, TMEM217, TIGD4, GPR63, YPEL2, DOCK1, PPM1G, KDM2B, UBAP1, ARPP19, GLO1, KLHL18, KCNS3, SNORD74, GANC, MYCN, MAL2, QTMAN, SLC22A8, TMEM94, SMARCA2, ANAPC10, ALDH5A1, TMEM165,
RPAIN, EIF3D, CAB39L, POMC, G3BP2, STIP1, FIZ1, FERMT1, GTPBP1, YWHAE, MIR4754, BTBD9, ATP1A1, SUGT1, LOC729970, UCKL1-AS1, TLN2, TOB2, NHLRC1, MRPS2, TCL1B, FMN1, GOLGB1, LRRC34, DNAI1,
MAPK1, HECTD2, ARIH1, NSUN5, TMEM138, POMP, SETDB2, CIMIP5, COX18, RABL3, SMC5, TRIR, SEPTIN6, PSMA1, SIAH3, EIF3E, MYLK-AS1, ECH1, DSTYK, ACP6, DMTF1, DGAT2, RICTOR, DPY30, ST3GAL6,
DMAC2L, CEP76, RPSA2, BHLHA15, LOC100132891, PPWD1, CNPY3, TSC22D1, OSGEP, PLPP2, LOC100270746, DNAJB9, TINAGL1, GOT2, DCUN1D3, RFX3, SREBF2, LDHA, CYSTM1, MARK1, TMEM209, CSMD2, PRR11, NFE2L2, SUV39H2,
PTPN11, EVC, GCHFR, FBXO11, RELCH, LDHB, JAK3, ADAMTS3, YARS1, ASAH1, RBM12, TCN2, C9orf72, PDIA5, AIDA, LACC1, DRC8, NEFL, MRPS21, HASPIN, KAT7, TMEM41B, SGCE, PLIN5, CHCHD5,
DVL2, PPP2R5B, RLF, RNF20, ERRFI1, DESI2, ELL, ZDHHC4, SINHCAF, TXNRD2, EMP3, ACAD9, DOC2GP, GBA1LP, TOM1L1, SRSF6, PRCC, PRDM12, LTN1, C22orf39, HK3, C4orf46, ZNF433, CCDC121, PTGES2,
RTN4IP1, DYNLT2, NDUFB5, SOST, TIGD6, SNORD96A, SEPTIN7, MIR4692, FGF6, MIR326, PCMTD2, BTG3, ACY1, FXYD2, SNX13, AHI1-DT, STRAP, MRPL48, RAD52, SNORD12B, L2HGDH, RMP64, POLD4, PEG10, CORO2B,
SF3B1, SAP30BP, BARD1, HNRNPK, TP53I3, HOMER3, SCAF11, TGIF2, BTF3L4, TRHDE, PFN4, HNRNPA0, MORN5, RPS27L, RPS15A, LOC339874, SRM, ZNF844, ARID4A, PRPF38A, HAPSTR1, STK24, XRCC6, ZNF791, TYMP,
GOLM2, C2orf68, ITGB8, YTHDC1, RPP38, MRPS15, CDKN2B-AS1, NDUFC2-KCTD14, ZNF764, KDM4C, PSMC5, NUDT21, HSPBAP1, C9orf43, PGM2, PHF10, LUZP1, PJVK, SLTM, SOX5, PROM1, LINC00469, ARL5A, DLG5, RAB34,
ZSCAN23, DARS2, CNNM2, ARHGAP5-AS1, B3GAT3, DKK3, APEX1, RNF103, COMT, GABPB1, DOCK8, CENPL, PPIL1, RPL31, CTDSPL, FBXW4, CLTC, PRPSAP1, HELQ, DDX55, H2BC21, IL20RA, CRKL, PHF5A, KCNQ5,
NFATC2, MAGI1, CIDECP1, TTC7B, TMBIM4, CBX3, UBE2D4, CCDC157, NCAPD2, FXYD6, WDR89, P3H4, GLIS3, KMT2E, INO80, MARCHF6, MFSD6L, MTBP, SMYD5, STXBP3, STRIP1, KDM6B, MAP4K1, GLDC, XXYLT1,
CDO1, GJA5, TXNDC11, ZNF415, PTCD3, ART3, PNOC, PRKAR1B, NOL7, COX5A, PARP2, GLG1, FBN2, MYO6, DLX1, HSP90AA1, MLLT11, RBM39, GTF3A, LOC145783, TRIB2, EMBP1, HTR7P1, NTPCR, TAPBPL,
CCDC50, TMEM183A, NTMT1, FGF4, CCT4, IGFBP3, MASTL, GSTM3, DDN, TSC22D2, SPON1, MED1, DTL, ATAD2B, ETV3, E2F3, COPS7B, PVALB, TMEM256, SUPT16H, ADPGK, ICAM4, PACSIN1, FAF2, FOXRED1,
NUDT15, STOML2, RSPH3, TBR1, WDR1, UNC50, PTGR2, UROS, RNF7, PSAPL1, C18orf54, SLC23A3, H4C6, AP1M2, HS2ST1, ZNF44, ADGRA3, COPZ1, UBE2QL1, HAO2, WDR20, FUZ, POP7, MIR3143, KCNN4,
SENP1, SNX25, KYAT3, DBF4, CAAP1, SUGT1P3, BCAS2, DSCC1, SERPINB8, NXPH4, PNISR, ERCC6L2-AS1, RAB11A, USP32, FNDC11, NCAPG2, MYO19, C17orf58, COL1A2, RAB28, KCNJ5, SNORD26, CDHR2, EFHB, CEP70,
H2AC14, CASP10, LRCH4, MIR3912, DMC1, FYB2, EIF3A, OXSR1, SLC9B1, BCCIP, BCAT2, DDX5, GMCL1, MIR4708, PGAM2, GLOD4, DENND5A, PRMT7, DNMT1, MIR4460, ADAM10, HNRNPA3, UBE2K, PKIA, PALB2,
CCDC85B, SPA17, TNNI1, TELO2, UCN, ZNF428, H2AZ1, MGC2889, SNORA71E, LRIG2, EPHB4, ZFAND5, IQSEC1, MGAT1, HIRA, GTF2E1, ATP6V0D1, NEAT1, KIF21A, ZNHIT6, EPSTI1, PCDHAC2, M6PR, SSR4, FTSJ3,
RYR1, C21orf91, TMEM171, LGR4, HSPB7, OLFML2A, RTN2, SNORA16A, PRR14, PPP4C, RRP12, PIGN, TMEM186, ZNF207, LRRFIP1, SNORA57, CLIP1, LOC100507462, AFG1L, ERCC6, VPS37D, AASDHPPT, CRABP1, TRIP11, SMG9,
NUCKS1, ATP6AP2, RSL24D1, LOC148413, ESRP1, CCDC40, EIF2D, BCL2L14, WDR5, TMEM123, USP49, RTN4RL2, C7orf25, PCDHB15, ATF2, MICAL1, LRRN1, XRCC4, LINC00235, MAP3K12, AGPS, MIR130A, ZBED6, STS, MIR549A,
CDH23, SNORD51, CHRM4, RGS3, GAK, SREK1, ARL5B, AGBL5, LPP, SNRPC, TK2, PDHB, NASP, NR1H2, HMGCS1, DIAPH1, MIR936, EIF4EBP3, SDAD1, TXNDC9, HOXD13, UBE2Z, FKBP8, RAB5A, PDZD4,
EPB41L5, HSP90B1, RAD54B, SNORD55, PTDSS1, APOA1, CNPY2, NUCLEOLIN, STX18, LRRC20, ORC1, CPVL, LIN7C, ANKRD40, GATD1, RNF38, ALDH4A1, ATL3, IRF2, RBM25, TMEM154, TCIRG1, IFNAR1, ATP5MF, SLC35G2,
AMPD3, SOCS4, MIR4707, TSNAX-DISC1, PPDPF, ST7-OT4, PTPN13, MIR648, ZNRF4, FKRP, OBI1, RNF25, ATIC, PTPN1, PSKH1, GOLGA2, LATS2, ARHGAP40, TGFBRAP1, MRPL21, STMN1, TFCP2, GJB7, PSMB8, MIR22HG,
ZBTB37, MIR4523, ESCO1, LOC643770, FGF14-IT1, BAIAP2L2, LRRC57, RNF169, LOC100129361, ZNF629, ALS2, TBCC, SLC39A10, AP3S1, MLX, E2F2, FABP5, ANKRD50, CSE1L, EIF5A, MIR1250, TBC1D14, CDK19, CETN3, ZNF321P,
ZNF490, TMEM107, PPIA, DCTN4, PIEZO2, GALNT4, RAP1B, PMEPA1, HEMK1, CCNO, TSPAN16, LYRM1, HRK, ADAMTS19, COX7A2, PPM1D, ITSN2, LINC00112, MIR3167, EBAG9, ATP6V1F, TIMM17B, FUT9, MEGF8, GAB1,
ERCC6L2, ZNF264, UNC5CL, GNPNAT1, NIBAN1, THAP8, GPCPD1, MED17, UQCC2, RPRD1B, ANKRD13D, ALG13, MLH1, TXLNA, PLAC9, SNRPE, CTC1, THAP2, SCMH1, CENPK, SREK1IP1, LARP7, XPO4, DENND1C, PLAAT5,
ATP6V1A, DYNC1LI2, WSB1, EXO1, GSPT2, CCNA2, CHIC1, REXO1, PTF1A, UCHL5, CD209, INTS13, USP1, PPAT, PUM1, LOC728752, FOXG1, SLC22A2, ADHFE1, METAP1D, SPTAN1, NLRC3, MXRA5, SKP2, MTMR2,
SMARCC1, CORO1B, ETV1, ZNF860, MIR1292, ZDHHC17, RASL10B, LSM10, TFRC, ARHGAP19-SLIT1, FBP1, ZFAT, ATP5PF, ZNF300, ACD, THEM4, INTS7, FSCN1, LOC286114, DARS1, ITGB1BP1, INPP5J, ILF2, DHX40, MMRN2,
CDCA7L, RASSF9, SACK1H, BEST2, CACNA1C, ZNF875, DCTN5, SNX9, SLC25A40, ZNF487, XPNPEP3, PIGW, MEGF11, FOXE1, BEND6, VPS13B, CFAP43, MIR611, PCDH10, POU2F1, AKAP8L, NFAT5, CYB5R5, ZDHHC20, HNRNPA1,
SMARCE1, NATD1, FREM2, PAQR9, HYAL2, CABP2, PCDHGC3, PTCD1, MUTYH, WDHD1, ODF2L, SH3GL3, PI4KB, GBGT1, CLDN11, CTXN1, ZGRF1, TMC4, OVCA2, SMPD3, H2BC14, DKFZp451B082, AP1AR, RNF157, GDF7,
CLDN3, WWC3, HERC6, HSPA5, FGFR1OP2, PRSS30P, MIR4442, CPSF4, DDHD2, MXRA7, HIBADH, MAN1C1, MIR545, CLPX, ACVR2B, VLDLR, SLC11A2, MRPL47, TTC23L, BTBD16, USP5, LOC100505666, AAAS, PNPLA3, C1RL,
C11orf71, EIF2A, ATG10, CREB3, MIR1281, LIPT1, CLIC4, CCND1, TIAL1, ELOVL5, EMSY, CLUL1, ZNF532, ACAP1, GNL3L, PPP1R3D, SNORD36B, IKBKE, SRGAP3, ITSN1, DDHD1, H3-3A, KTI12, SCLY, ATP6V1E1,
THOC1, CCDC78, UTP3, MAP1B, VASH2, PPID, DPY19L4, RNF150, TMEM208, PXT1, SNW1, BLTP3A, SLC25A3, ODF4, CD79B, BDNF, OPN3, CUL1, TAF12, RPS6, DYNC2I2, ANKRD45, GPAM, OCIAD2, FEN1,
TIMM22, PSMB7, ZBTB5, HMGA1, FARS2, NDUFC2, SNORD27, RPL37A, RREB1, H3C12, ACTMAP, MAPRE1, CRYBG2, CDC42SE1, AGA, TTLL12, CCNJ, LRR1, CDK5RAP2, P2RX4, NFU1, BAMBI, TMEM160, MARK2, DNAJC27-AS1,
CAND1, SENP6, HES1, SLC35B1, TLN1, YTHDF2, RAP2C, LOC100129316, SLIT1, CBLB, H3P6, SULF1, ABCC5, PAICS, REEP3, TARS1, HAUS2, CFAP92, SAMTOR, NME6, RNF145, WNT3, HMMR, PAMR1, THAP5,
TRIO, RB1, EIF3J, NHERF4, PC, DNAJC9-AS1, CD72, TAX1BP1, LMF2, BLOC1S6, MIR4453, PGAP4, HPS1, TPD52L1, OCIAD1, ERO1B, FAM3B, NDUFS7, B4GALT5, CBY1, ZSCAN21, RIMOC1, RASSF10, TAGLN2, DOK3,
CAMSAP2, STARD10, CLEC4GP1, MUS81, ECI1, TTC41P, COG5, CCDC59, RRBP1, RPS5, PTPRJ, CEMIP2, RPUSD4, NAE1, GPBAR1, LINC01465, SKIDA1, BTN2A3P, MIR193B, DNAH6, RBM7, EIF4G2, PAX1, TTC28-AS1, RTRAF,
MAT2A, ZNF614, SYNJ2, RINL, CDC45, TFF3, NFXL1, TMEM178A, NUP35, ATP10A, RBM4, ZNF592, TYW5, TM7SF3, MAPK6, KIF3C, ARSL, TYMSOS, APOF, CYB5R1, MST1R, MSGN1, GMNN, ZBTB25, PHIP,
RNF41, MIR3661, HOGA1, RHOG, LOC100126784, ADD2, SPRING1, CENPBD1P, CEMP1, TPR, SCYL3, GCNT2, CLIC3, PPP2R5A, EIF2AK3, HSPA2, RASSF3, ASXL2, ARHGAP19, FKBP5, PTGES, TNFRSF10C, CDCP1, CA14, MTMR1,
WDR97, LINC00479, BLVRB, FMC1, MRPL36, POLE2, DNASE1L2, EIF4EBP2, PTGFRN, MGAT2, ZBTB43, COL25A1, EEF1G, OGFOD1, SNORD46, FAM193B, CERS4, CCDC171, SMIM15, TAL1, ETFDH, PIGV, SACK1C, ZNF91, CBLN3,
ZNF394, AKR1A1, FRMD6-AS1, NXT2, BCL2L13, TEF, PRDM6, ERCC5, PRDX5, UPF2, LPXN, CPSF3, H2AC11, DPYSL3, NOP9, PDK3, KREMEN1, ALG3, THAP1, DENND10, AIFM3, RALA, NUDT16, NIP7, UBE2Q2,
SLC4A11, RFX8, SLC27A3, PRKRA, FOXN2, MAN2B1, ZFAND6, ZNF668, FBXL9P, LCLAT1, ALPL, CDHR4, KLHL15, CARM1, SELENOH, LOC644656, FLJ45513, NECTIN2, NAMPT, NINL, MIR4323, MRPL55, TRIM59, IL17C, NAA50,
DOCK9, RAF1, HVCN1, ZNF317, H2BC4, IFNGR1, GNRH2, GMFB, TRPC1, ST6GALNAC2, TLE4, ZMYND12, RPL17-C18orf32, THBS2, UST, TMF1, SYVN1, OTOP2, URGCP, ZNF689, ARHGEF2, ZFP42, EFCAB13, RABGAP1, RELL2,
RBL2, PPIL4, SLC38A9, KCMF1, UHRF1, ITGB1, ENO4, H1-4, GNL2, TIGD7, C18orf63, H2AZ2, S100A5, MAP1LC3A, MYD88, OTUB2, SNORD68, SCFD1, FAM50B, ACTR3, NKX6-1, NEK7, TARDBP, NXF1, SNORA41,
PAPOLA, ENTPD6, HMCES, BCL11A, CEBPZ, SPTY2D1, PSRC1, HACD2, RBM18, AHCYL1, KLHL3, VPS18, DIO1, SFRP1, GTF3C2, SESN3, SEC24C, ATP6V0A4, PTP4A1, ADAMTS12, ZNF292, MIR568, CREM, SPG7, ZNF839,
MTHFD1L, ANGPTL6, AP3B1, RNF149, RPL27A, ADAD2, ABHD18, TCAIM, DHX8, EWSR1, LGI4, SNORD83B, MIR1228, MRPL11, CRISPLD2, ARSD, HJURP, LOC100289473, CHD4, ICAM5, SKA2, AMZ2P1, HMGXB3, NIF3L1, SCYL1,
SLC25A33, EMX2, LONP1, DNAJC27, PRMT3, PABPN1L, BRD8, CSKMT, SART3, TRERF1, SORCS2, COL24A1, AVL9, ZBTB45, SOX14, ST7-AS1, CCT5, RPL24, WARS2, IFT70A, SMC1A, HPCAL4, GPR143, NBR2, FAM111A,
IGSF1, TLE6, PPP2R3B, HDAC3, SPIN1, CNOT9, LAP3, MIR425, ZFC3H1, MFAP1, LOC401463, WDR49, ARHGAP5, EN1, GAL3ST1, KLF15, RNF146, CACNA1I, OPA3, ARID2, NBN, POLR1A, BDNF-AS, COA4, CHMP3,
ZNF184, ZNRF1, HAMP, ZDHHC6, FEZF1, LDAF1, PRKRIP1, UBE2D3, IMMP2L, DDX23, KPNA3, NAA15, TCF3, PFKP, TSNARE1, RBMS1, PSME3, CCS, CRELD1, TEX55, CTTNBP2NL, HRG, MAB21L4, KRABD5, TIMM8B,
MYH14, MAPK1IP1L, POLR2A, ZNF793, ERH, TMEM167A, MYO15B, SLC39A9, USO1, XRCC1, SYDE2, PAQR5, GGPS1, KHNYN, AGPAT4, PDK1, RTP1, IRGM, PDE12, RPS8, DCTD, ORAI3, STK36, SUPV3L1, RBM33,
COA5, NOP10, CCDC136, MAIP1, RALBP1, TMUB1, RBM47, FGD6, CUL5, GLS2, FNBP4, ARHGAP12, OXA1L, ATP8B2, OSBPL8, GORASP2, WDR33, ACSM6, ATAD5, ATP6V1C1, TMEM184B, RBMXL1, WIPF2, ZNF566, C1orf74,
UBR4, HAT1, FAIM, NBR1, UGP2, ATP6V0E1, PRKD2, GHRLOS, GAS5, SNORD2, ZMAT5, ENC1, RFK, MPZ, TOR1AIP1, NADK2, MTARC2, SLC26A6, XRN2, PLCD4, LYRM4, CDC27, SRF, GLI1, TASOR,
CYP51A1, CCNB1, EOMES, RIPK2, ZNF606, EIF2AK4, PTPMT1, ZBTB2, POLR3G, PTGS1, ANKRD12, RPPH1, ELL2, AP2B1, ZNF462, CTNNAL1, GMPS, HMGA2, C11orf58, MARCKS, RPP38-DT, RAB8A, PCMTD1, NOP56, ZSCAN25,
NT5DC1, TRIM56, SPART-AS1, C19orf12, SHISA3, CLCF1, MTREX, ATF6B, ARSI, TMEM150A, ILDR1, GRIK4, UQCRB, ZMYM4, MUC12, MFSD8, RNF135, VRK2, SRSF7, CNOT6, NXPH2, PRKACA, DACT3, MAGED1, MIR589,
COX7C, HBP1, PAFAH1B2, CATSPERE, ZFAND1, AHI1, TSPAN17, CLN6, CDCA7, IBTK, CHST15, SYPL1, MAPKAPK5-AS1, CDC7, MRPL51, MAPK8IP3, PRKAG1, SIRT5, HDGFL3, ZNF638, MIR377, ODR4, STAU2, ZNF252P-AS1, TGIF2-RAB5IF,
PDGFRB, LRRC8B, P4HTM, ST7, HEBP1, APTX, ATOSA, OSBPL10, GTF3C6, CBX2, ZBTB35, UFSP2, ZBTB18, SETD5, WNK1, SSH3, NFATC4, PLPP1, FNIP1, TRAF3IP2-AS1, NUTM1, MCM4, RANBP10, MIR4429, RHBDF1,
SGCA, ST8SIA5, RBBP4, MIR1470, HPS4, IKZF4, USHBP1, XYLT2, SUN2, SULT2B1, EPC2, GALNT12, VSIR, MRPL37, GAR1, PRKCI, TEX38, LCP2, SPIDR, COL23A1, APH1A, UQCR10, NSMF, TMEM98, SLC39A14,
PFDN1, MAPDA, MEGF6, EXD2, NHLRC2, AKR1B15, BAG1, ENO1, EEF1AKMT1, SMAP1, MTDH, L3MBTL2, GALNT11, ITM2B, ADIPOR1, MIR1538, SLC25A47, CENPP, UNC13A, KCNN2, MAGOHB, GRINA, BAZ2B, VILL, FKBP14,
SSR3, EDC3, CACYBP, PARP8, ME1, SLC22A31, FBXO41, NSUN7, ANO6, ZC2HC1A, CBLL1, CFAP68, SRSF5, POU6F1, HS3ST3B1, GDPD3, RUNDC1, MORF4L2, EPO, LPL, KDM5A, MST1, FUS, GPR137B, ARL6IP6,
JPT2, COL12A1, PAWR, EXOSC8, NKX2-3, OXGR1, FBXL15, KIF9, HAUS4, MGA, PHYH, AZU1, LOC100133315, ANKRD13C, PES1, ZNF260, RNF125, FBL, CCDC25, CNN1, TMEM134, ZNF69, GABARAPL1, AVPI1, HMGN4,
MPP2, NPC1, AARS1, DEDD, HSPB6, MTCH1, ZNF653, PTMA, CIMAP1C, GRK2, LINC00173, ZC3H14, LOC100506472, FBXO30, MSL1, PNPLA8, FTH1, ZNF646, MKNK2, CACTIN, SLC30A2, MIR4291, REEP2, ZNF281, DNAJB5,
FBXL18, MIR1260B, PRKX, ZNF543, GCC2, AFG3L2, RAB4A, SIRAL1, RPS19BP1, TRIB1, RIBC2, PRKDC, SDHAF3, COCH, MYH2, NOL8, SLC7A6OS, CWC25, CCN3, CNGA3, FBXW12, PRMT9, COQ10B, SCPEP1, ABRACL,
GNB2, FNDC3A, AGER, LPIN1, DHX15, SPG11, CASP6, SLC30A7, HSPA4L, BSX, PGAP2, COL4A5, TRNT1, FAM241B, SRP54, ORMDL2, CCDC43, ICE2, LINC00339, SMOC1, ANO7, TMPPE, SP3, VTI1A, RPP30,
KCNC1, ETNK1, LINC00482, LOC100288842, SNORA52, FUBP1, CSTF2T, TNIK, RSF1, ASCC1, SLX4, PRPF3, PDCD4, OXNAD1, CISD2, GINS1, SBK3, DSC2, LOC100506023, HNRNPDL, IGF1R, MPZL2, RHBG, KCTD7, FRG1,
FLVCR2, LSR, UBAC2, TMPO, BTG1, TTI1, DHRS1, GNG7, IDH3G, ATG12, ZNF263, PLA2G12A, USP22, LOC339529, SMIM19, RBM22, ULBP1, CHAF1A, ZSCAN31, ZNF615, CD2AP, MIR378D2, SMG7-AS1, USP9X, TXN,
MIR4322, SPC24, CYB5D1, SUCO, PRSS55, CSNK1A1L, ALDH6A1, MOGAT3, ABHD3, CDX4, RBM4B, UBE3A, ERMARD, HDLBP, GRAMD1A, MRPS28, CLCN3, DUSP16, RANGAP1, SLC8B1, EMX2OS, SIK3, DNAAF19, TNRC6B, NKAIN1,
PEX13, TOPORS, CKS2, SKA3, DDX19A, SGTA, CCDC86, BBLN, B3GALNT2, GPATCH8, AHCYL2, GPN1, HAS2, NFX1, EXOC5, BRCA2, NUP210L, TMEM164, MRPS6, CAMK2D, MINDY2, SLC75A1, SYT11, ERICH6, CNOT1,
EXD1, TRIM41, NFE2, PALS1, MIR191, TXNDC12, SMC2, KIF20A, CCDC107, TTC7A, ANKRD13C-DT, TRPC4AP, TMEM120B, BPIFB3, AGAP1, ODAD1, WBP1L, DCK, NDUFA11, SH3RF1, TAGAP, FXYD6-FXYD2, PRH1-PRR4, ZBTB4, PITHD1,
BCL2L11, CILP, SEPTIN9, GLB1, ZSWIM7, PARD6A, CCDC87, MIR381, ATP5PO, SPMIP5, EMILIN3, AK1, MRPL18, OSGIN2, KCNN3, PSMD11, NBEAL1, C1orf87, ACTA1, TEC, GXYLT1, NCAPH2, LINC01121

Gene set: H2BK12ac_H9
